Organism: Candidozyma auris
Source: Gene Ontology annotations
Aspect: molecular function
Evidence codes: IEA electronic annotation

Genes annotated directly (1):
- B9J08_003182: enables, IEA

Further genes annotated to more specific terms (4):
B9J08_004874, B9J08_000979, B9J08_001261, B9J08_002281

GO term: RNA polymerase II complex binding
Binding to an RNA polymerase II core enzyme, a multisubunit eukaryotic nuclear RNA polymerase typically composed of twelve subunits.
Identifier: GO:0000993
Synonyms: RNA polymerase II core binding; RNAP II core binding
Parent terms: is a RNA polymerase core enzyme binding
Child terms with annotated genes: RNA polymerase II general transcription initiation factor binding (1); RNA polymerase II C-terminal domain binding (3)
